Organism: Mus musculus (genes given as human orthologs)
Source: Harmonizome dataset MPO Gene-Phenotype Associations
Set type: phenotype
Association: gene-phenotype associations from phenotyping studies of knockout mice
Measurement: association by various assays depending on phenotype

Genes (7):
- LTA (lymphotoxin alpha)
- NFKBID (NFKB inhibitor delta)
- NKX2-3 (NK2 homeobox 3)
- TNFRSF13C (TNF receptor superfamily member 13C)
- DOCK8 (dedicator of cytokinesis 8)
- LTBR (lymphotoxin beta receptor)
- ZEB1 (zinc finger E-box binding homeobox 1)

Gene set: absent marginal zone b cells
absence of CD23-negative, CD21-positive B cells of the marginal zone of the spleen expressing a B cell receptor usually reactive to bacterial cell wall components or senescent self components such as oxidized-LDL (Mammalian Phenotype Ontology, MP_0008183)
Link: http://www.informatics.jax.org/searches/Phat.cgi?id=MP:0008183
